# GSK300014A

Organism: Homo sapiens
Source: Probes & Drugs

Targets (5):
- ERBB2 (erb-b2 receptor tyrosine kinase 2): biochemical pActivity 6.52
- EGFR (epidermal growth factor receptor): biochemical pActivity 6.52
- CAMK2B (calcium/calmodulin dependent protein kinase II beta): inhibitor; biochemical pActivity 6.24
- FN3KRP (fructosamine 3 kinase related protein): inhibitor; biochemical pActivity 6.95
- NQO2 (N-ribosyldihydronicotinamide:quinone dehydrogenase 2): inhibitor; biochemical pActivity 7.31
